Compound: SB-693578
Species: Homo sapiens
Database: Probes & Drugs

Targets (49):
- CSF1R (colony stimulating factor 1 receptor): biochemical pActivity 5.0
- JAK2 (Janus kinase 2): biochemical pActivity 4.7
- CDK8 (cyclin dependent kinase 8): biochemical pActivity 5.9
- GRK5 (G protein-coupled receptor kinase 5): biochemical pActivity 5.2
- DYRK1A (dual specificity tyrosine phosphorylation regulated kinase 1A): biochemical pActivity 5.3
- RPS6KA3 (ribosomal protein S6 kinase A3): biochemical pActivity 5.2
- CDK7 (cyclin dependent kinase 7): biochemical pActivity 4.6
- CAMK2A (calcium/calmodulin dependent protein kinase II alpha): biochemical pActivity 5.0
- ACVR1 (activin A receptor type 1): biochemical pActivity 4.7
- TYRO3 (TYRO3 protein tyrosine kinase): biochemical pActivity 4.8
- JAK3 (Janus kinase 3): biochemical pActivity 4.7
- PDXK (pyridoxal kinase): inhibitor; biochemical pActivity 5.88
- MST1R (macrophage stimulating 1 receptor): biochemical pActivity 5.5
- CLK2 (CDC like kinase 2): biochemical pActivity 4.9
- IKBKB (inhibitor of nuclear factor kappa B kinase subunit beta): biochemical pActivity 5.5
- CDK5 (cyclin dependent kinase 5): biochemical pActivity 5.6
- MAP4K4 (mitogen-activated protein kinase kinase kinase kinase 4): biochemical pActivity 5.4
- FN3KRP (fructosamine 3 kinase related protein): inhibitor; biochemical pActivity 5.73
- FLT1 (fms related receptor tyrosine kinase 1): biochemical pActivity 4.3
- MAP2K1 (mitogen-activated protein kinase kinase 1): biochemical pActivity 6.2
- BMP2K (BMP2 inducible kinase): inhibitor; biochemical pActivity 5.77
- PTK2 (protein tyrosine kinase 2): biochemical pActivity 5.2
- PAK4 (p21 (RAC1) activated kinase 4): biochemical pActivity 4.1
- MAP4K2 (mitogen-activated protein kinase kinase kinase kinase 2): biochemical pActivity 5.0
- PRKACA (protein kinase cAMP-activated catalytic subunit alpha): biochemical pActivity 6.8
- RET (ret proto-oncogene): biochemical pActivity 5.0
- ALK (ALK receptor tyrosine kinase): biochemical pActivity 5.1
- DYRK1B (dual specificity tyrosine phosphorylation regulated kinase 1B): biochemical pActivity 5.4
- NTRK3 (neurotrophic receptor tyrosine kinase 3): biochemical pActivity 4.0
- AURKB (aurora kinase B): biochemical pActivity 5.2
- PRKAA1 (protein kinase AMP-activated catalytic subunit alpha 1): biochemical pActivity 4.3
- FGFR1 (fibroblast growth factor receptor 1): biochemical pActivity 4.6
- ROCK1 (Rho associated coiled-coil containing protein kinase 1): biochemical pActivity 6.6
- LRRK2 (leucine rich repeat kinase 2): biochemical pActivity 6.0
- IGF1R (insulin like growth factor 1 receptor): biochemical pActivity 4.4
- NTRK2 (neurotrophic receptor tyrosine kinase 2): biochemical pActivity 4.3
- CHUK (component of inhibitor of nuclear factor kappa B kinase complex): biochemical pActivity 5.4
- KDR (kinase insert domain receptor): biochemical pActivity 6.7
- DAPK3 (death associated protein kinase 3): biochemical pActivity 5.0
- MAP3K5 (mitogen-activated protein kinase kinase kinase 5): inhibitor; biochemical pActivity 5.63
- CLK4 (CDC like kinase 4): biochemical pActivity 6.5
- PRKX (protein kinase cAMP-dependent X-linked catalytic subunit): biochemical pActivity 4.4
- PRKD3 (protein kinase D3): biochemical pActivity 4.6
- CSNK1A1 (casein kinase 1 alpha 1): biochemical pActivity 4.9
- PRKCQ (protein kinase C theta): biochemical pActivity 5.3
- CDK9 (cyclin dependent kinase 9): biochemical pActivity 6.4
- MAP2K2 (mitogen-activated protein kinase kinase 2): biochemical pActivity 5.1
- MAPK8 (mitogen-activated protein kinase 8): biochemical pActivity 5.0
- LTK (leukocyte receptor tyrosine kinase): biochemical pActivity 5.4
